microRNA set: cell migration involved in heart development (GO:0060973)
Species: Mus musculus
Database: miEAA, GO Annotations indirect mature

microRNAs (1):
mmu-miR-541-5p
